Pathway: Death Receptor Signaling
Species: Rattus norvegicus
Database: Reactome, Enrichment Map gene sets
Identifier: 10183861
Note: members projected from human orthologs

Genes (135):
Abr Adam17 Akap13 Aph1a Arhgdia Arhgef1 Arhgef10 Arhgef10l Arhgef11 Arhgef12 Arhgef15 Arhgef16 Arhgef17 Arhgef19 Arhgef2 Arhgef25 Arhgef26 Arhgef3 Arhgef33 Arhgef37 Arhgef38 Arhgef39 Arhgef5 Arhgef6 Arhgef7
Arhgef9 Bad Bag4 Bcl2l11 Bex3 Birc2 Birc3 Casp2 Casp3 Casp8 Cflar Chuk Cyld Ect2 Fadd Fas Faslg Fgd1 Fgd2 Fgd3 Fgd4 Gna13 Ikbkb Ikbke Ikbkg
Irak1 Itgb3bp Itsn1 Kalrn Lingo1 Madd Mag Map3k7 Mapk8 Mapkapk2 Mcf2 Mcf2l Mib2 Myd88 Ncstn Net1 Nfkbia Ngef Ngf Ngfr Nsmaf Obscn Omg Optn Otud1
Otud7b Plekhg2 Plekhg5 Prex1 Prkci Psen1 Psen2 Psenen Rac1 Rack1 Rasgrf2 Rbck1 Rhoa Ripk1 Ripk2 Rnf31 Rps27a Rtn4 Smpd2 Smpd3 Sos1 Sos2 Spata2 Sppl2a Sppl2b
Sqstm1 Stub1 Tab1 Tab2 Tab3 Tax1bp1 Tbk1 Tiam1 Tiam2 Tnf Tnfaip3 Tnfrsf10b Tnfrsf1a Tnfsf10 Tradd Traf1 Traf2 Traf6 Trio Ubb Ubbl1 Ubc Ube2d1 Ube2d2 Ube2d3
Ube2l3 Ulk1 Usp2 Usp21 Usp4 Vav1 Vav2 Vav3 Xiap Ywhae
